trigeminal ganglion degeneration
Mus musculus, Mouse Genome Informatics, Mammalian Phenotype annotations of single-gene genotypes

retrogressive pathological change of the group of sensory neuron cell bodies associated with the trigeminal nerve (fifth cranial nerve)

Identifier: MP:0013173
Synonyms: cranial ganglion V degeneration; Gasserian ganglion degeneration; semi-lunar ganglion degeneration; semilunar ganglion degeneration; trigeminal ganglia degeneration; trigeminal ganglion of trigeminal (V) nerve degeneration
Parent terms: is a abnormal trigeminal ganglion morphology

Genes whose perturbation gives this phenotype (1):
- tor (tortured): tor/tor
